GO0007166 cell surface receptor signaling pathway
Rattus norvegicus, miEAA, miRWalk GO mature

microRNAs (2):
- rno-miR-375-3p
- rno-miR-384-5p
